Organism: Bos taurus
Source: Gene Ontology annotations
Aspect: molecular function
Evidence codes: IBA biological aspect of ancestor

Genes annotated directly (1):
- CCR7: enables, IBA

GO term: C-C motif chemokine 19 receptor activity
Combining with the C-C motif chemokine 19 (CCL19) and transmitting the signal from one side of the membrane to the other to initiate a change in cell activity.
Identifier: GO:0038117
Parent terms: is a C-C chemokine receptor activity
